# UPCI:SCC040

Organism: Homo sapiens
Source: Enrichr library Tissue Protein Expression from ProteomicsDB
Set type: proteins with high abundance in a cell line or tissue by mass spectrometry
Resource: https://www.proteomicsdb.org/

Genes (301):
ABCF1, ACTL6B, ADAM21, ADGB, ADTRP, AGPAT5, AHNAK2, AHSA1, AKAP8, ALG12, ALG2, ALG6, ALK, AMIGO1, ANKDD1B, ANKRD37, ANO1, APCDD1L, APOBEC3C, ARHGEF25, ARL13A, ARMCX2, ART5, ASB16, ASIC4,
BCL2A1, BEX5, BIRC5, BMP2K, BMP4, BMPR2, BTC, C11orf40, C1orf56, C1QTNF8, C2orf68, CACNB3, CASTOR3P, CCDC107, CCNT1, CDCA8, CDH19, CDK3, CDKAL1, CDYL2, CERS3, CHCHD2, CHCHD6, CIP2A, CITED4,
CKLF, CLEC10A, CMTM2, CNNM1, CNTF, CSTL1, CTAG1A, CTC1, CXorf58, CYP7A1, DDIT3, DDX11L8, DDX60, DHRS1, DIMT1, DLAT, DNAAF5, DNAJC11, DNMBP, DOCK11, DSE, DUSP7, DYM, DYNLT4, EIF2AK1,
EN2, EPG5, EPHA7, EPHB3, ESPNL, FAM151B, FAM194C, FAM27D1, FANCD2, FAR1, FBXL17, FGFR3, FIRRM, GABARAPL3, GABRR3, GATA1, GBA1, GBP1, GBP6, GEMIN4, GFRAL, GMNC, GPN1, GPR75, GPX8,
GUCY2F, H3-5, HLA-DQA2, HOXC12, IFNB1, IL17A, IL33R, INCENP, INTS11, INVS, IQGAP3, ISL1, ITGB4, JAGN1, JDP2, KAZN, KCMF1, KCNC1, KCNV1, KCTD19, KDM4D, KIDINS220, KLF7, KLHL18, KLHL6,
KPNA2, L3MBTL4, LCLAT1, LIMK1, LONRF3, LTBR, MAGEB1, MAGEB10, MAP1A, MAP3K11, MARK1, MARK3, MCM3, MED1, MFRP, MIB2, MLST8, MMD2, MMS22L, MNAT1, MOK, MRGPRG, MS4A14, MS4A7, MSANTD1,
MUC19, MYB, MYO1H, MYOD1, NACA4P, NCAPD3, NCAPG, NCAPG2, NDUFV1-DT, NECAB2, NEK2, NF1, NFE2, NIBAN3, NIPAL3, NOPCHAP1, NPY5R, NUP155, NUP85, OLIG1, OR10S1, OR2L8, OR5F1, OR7D4, OSBPL3,
P2RY8, PCDHGA2, PCDHGA7, PER3, PEX13, PEX7, PGBD4, PGLYRP4, PIK3R4, PITX1, PKD1L3, PKN3, PLAAT4, PLAG1, PLEKHG7, PNPLA5, POLH, POLR3B, POLRMT, POPDC3, PPP3R2, PRKAB2, PRKACB, PRR23E, PRR3,
PRRX2, PVRIG, RASGEF1C, RAX, RERE, RFC3, RGS8, RIC3, RIMBP3, RIMS3, RND2, RRP12, RTL8B, RXRG, SACK1D, SCD, SCN1B, SCYL1, SEC16A, SHOX2, SIK1, SIK3, SLC14A2, SLC15A4, SLC1A2,
SLC25A17, SLC35E1, SLC38A5, SLC38A8, SLC6A11, SLC6A17, SLFN12L, SMC2, SMC4, SMG1, SNCB, SNRNP25, SOST, SPATA20, SPSB1, SRD5A3, SRY, SSX1, ST13P4, ST6GALNAC4, ST7, STEAP1, TAOK3, TBC1D9B, TELO2,
TESK1, TK1, TM2D1, TMEM138, TMEM147, TMEM14A, TMEM164, TNFRSF10A, TNFRSF11A, TNMD, TOGARAM2, TRIB2, TRIB3, TRIM31, TTC27, TUBG1, TUBGCP4, TYK2, TYW2, UBE3B, UCP3, UPP1, UTP18, VAV2, WLS,
WSB2, WTAP, XRCC3, YIPF3, YIPF4, YY2, ZBTB45, ZDHHC4, ZEB1, ZMAT5, ZMPSTE24, ZMYND19, ZNF14, ZNF154, ZNF17, ZNF524, ZNF577, ZNF578, ZNF582, ZNF600, ZNF695, ZNF699, ZNF773, ZNF780A, ZNF813,
ZNF879
